# larval antennal lobe glomerulus 59a

Organism: Drosophila melanogaster
Source: Alliance of Genome Resources curated wild-type expression

Glomerulus 59a is centrally located along the dorsal edge of the larval antennal lobe (LAL). It lies medial to glomerulus 33a, and lateral to glomerulus 83a. It is innervated by an axon from the larval olfactory receptor neuron Or59a (Masuda-Nakagawa et al., 2009).

Genes expressed here (1):
- Or59a (Odorant receptor 59a): (larval stage, in situ reporter) PMID:19502424

Identifier: FBbt:00100407
Parent terms: is a embryonic/larval antennal lobe glomerulus
